Organism: Homo sapiens
Source: Orphanet rare diseases and associated genes

Associated genes (1):
- ZMYND11 (zinc finger MYND-type containing 11): disease-causing germline mutation(s), PMID:38397245

Disease: ZMYND11-related developmental delay-speech delay-seizures-behavioral abnormalities-craniofacial dysmorphism syndrome due to a point mutation
Identifier: ORPHA:694308
Parent terms: is a ZMYND11-related developmental delay-speech delay-seizures-behavioral abnormalities-craniofacial dysmorphism syndrome
